# cfa-miR-146b

Organism: Canis lupus familiaris
Source: miRDB v6.0
Method: targets predicted by MirTarget, scored from 50 to 100; a score above 80 is most likely real

Predicted targets, score 80 to 90 (29):
DEPTOR, APPL1, TRAF6, BCORL1, THAP5, HIPK3, HORMAD1, KBTBD3, ADO, NUDT12, GIT2, VAPA, PTPRA, SPTLC3, BAIAP2L1, CD80, CDS1, SHKBP1, DCAF12, NPC2, ERBB4, DDIT4L, CMC1, SLC11A2, DNAJB4,
C1H9orf40, TET2, CCDC87, NEMP1

Predicted targets, score 90 to 100 (10):
AHCYL2 F2 GHITM HNRNPD IRAK1 MMP13 NOVA1 NUMB SEC23IP UNC5C

Transcript models since retired from RefSeq, score 80 or more (61):
XM_003435341 XM_005615393 XM_005615394 XM_005616232 XM_005618042 XM_005618044 XM_005618870 XM_005619844 XM_005619856 XM_005619857 XM_005621107 XM_005623627 XM_005628337 XM_005628338 XM_005629163 XM_005629164 XM_005629719 XM_005630737 XM_005630820 XM_005636316 XM_005636318 XM_005636319 XM_005636827 XM_005636832 XM_005641793
XM_005641794 XM_014107420 XM_014107421 XM_014107422 XM_014107423 XM_014107535 XM_014107944 XM_014107945 XM_014107946 XM_014107947 XM_014107948 XM_014108637 XM_014108638 XM_014108962 XM_014110418 XM_014110482 XM_014110913 XM_014111544 XM_014112116 XM_014112120 XM_014114308 XM_014114543 XM_014116040 XM_014116042 XM_014118601
XM_014120565 XM_014122225 XM_014122479 XM_533278 XM_535021 XM_537065 XM_539696 XM_844277 XM_847523 XM_858808 XM_862810
